Organism: Rattus norvegicus
Source: Alliance of Genome Resources disease annotations
Evidence codes: IEA electronic annotation

Associated genes (1):
- Trps1 (transcriptional repressor GATA binding 1): implicated via orthology, IEA based on TRPS1 (Hsa)

Disease: trichorhinophalangeal syndrome type III
A syndrome that is characterized by sparse hair, beaked nose, long upper lip, and severe metacarpophalangeal shortening and has material basis in heterozygous mutation in the TRPS1 gene on chromosome 8q23.
Identifier: DOID:0080376
Synonyms: Sugio-Kajii syndrome; trichorhinophalangeal syndrome type 3; TRPS3
Parent terms: is a autosomal dominant disease; is a hair disease; is a Congenital Foot Deformities; is a Facies; is a Congenital Hand Deformities; is a Trichorhinophalangeal Syndrome
